Organism: Danio rerio
Source: Gene Ontology annotations
Aspect: cellular component
Further genes annotated only to more specific terms: 807
Evidence codes: IEA electronic annotation

Genes annotated directly (2):
- srcap (Snf2-related CREBBP activator protein): part of, IEA
- rnf168 (ring finger protein 168): part of, IEA

GO term: catalytic complex
A protein complex which is capable of catalytic activity.
Identifier: GO:1902494
Synonyms: enzyme complex
Parent terms: is a protein-containing complex
Child terms with annotated genes: phosphopyruvate hydratase complex (2); histone deacetylase complex (43); telomerase holoenzyme complex (8); proteasome core complex (6); 1-alkyl-2-acetylglycerophosphocholine esterase complex (3); phenylalanine-tRNA ligase complex (1); DNA topoisomerase type II (double strand cut, ATP-hydrolyzing) complex (2); aminoacyl-tRNA synthetase multienzyme complex (4); dynein complex (30); beta-catenin destruction complex (7); glutamyl-tRNA(Gln) amidotransferase complex (2); box H/ACA snoRNP complex (4); SUMO activating enzyme complex (2); ribonuclease H2 complex (1); DNA helicase complex (2); elongator holoenzyme complex (6); tricarboxylic acid cycle heteromeric enzyme complex (5); proton-transporting ATP synthase complex (7); cytochrome complex (17); gamma-secretase complex (4); catalytic step 1 spliceosome (6); catalytic step 2 spliceosome (23); phosphopantothenoylcysteine decarboxylase complex (1); tRNA-splicing ligase complex (6); glucosidase complex (2); phosphatase complex (34); ATPase complex (76); methylcrotonoyl-CoA carboxylase complex (1); endonuclease complex (20); exoribonuclease complex (14); GTPase complex (30); peptidase complex (30); oxidoreductase complex (51); transferase complex (437); DNA repair complex (4)
